GO term: pre-miRNA processing
Species: Mus musculus
Database: Gene Ontology annotations
Description: A process involved in the conversion of a pre-microRNA transcript into a mature microRNA molecule.
Identifier: GO:0031054
Synonyms: pre-microRNA processing
Parent terms: is a miRNA processing
Aspect: biological process
Evidence codes: IBA biological aspect of ancestor; IDA direct assay; IEA electronic annotation; IMP mutant phenotype; ISO sequence orthology; ISS sequence or structural similarity

Genes annotated directly (14):
- Ago3 (argonaute RISC catalytic subunit 3): involved in, IBA; IEA; ISO
- Lin28a (lin-28 homolog A): acts upstream of or within, IDA (occurs in embryonic stem cell) PMID:18604195 | involved in, IMP PMID:18292307; IMP PMID:18604195; IBA; IEA; 1 more
- Ago2 (argonaute RISC catalytic subunit 2): involved in, IDA PMID:16357216; ISS; IBA; IEA; 1 more
- Tut7 (terminal uridylyl transferase 7): involved in, ISS; ISO
- Adar (adenosine deaminase, RNA-specific): acts upstream of or within, ISO
- Bcdin3d (BCDIN3 domain containing): involved in, IEA; ISO
- Dicer1 (dicer 1, ribonuclease type III): acts upstream of or within, IDA (occurs in embryonic stem cell) PMID:18604195 | involved in, IEA; ISS; IBA; ISO
- Ago1 (argonaute RISC catalytic subunit 1): involved in, IBA; IEA; ISO
- Tut4 (terminal uridylyl transferase 4): involved in, ISS; ISO
- Prkra (protein kinase, interferon inducible double stranded RNA dependent activator): involved in, IEA; ISO
- Tarbp2 (TARBP2, RISC loading complex RNA binding subunit): involved in, ISS; IEA; ISO
- Lin28b (lin-28 homolog B): involved in, ISS; IBA; IEA; ISO
- Drosha (drosha, ribonuclease type III): acts upstream of or within, IDA (occurs in embryonic stem cell) PMID:18604195 | involved in, IEA; IBA
- Ago4 (argonaute RISC catalytic subunit 4): involved in, IBA; IEA; ISO
